Organism: Xenopus tropicalis
Source: Gene Ontology annotations
Aspect: biological process
Evidence codes: ISS sequence or structural similarity

Genes annotated directly (1):
- ncbp1 (nuclear cap binding protein subunit 1): acts upstream of or within, ISS

GO term: positive regulation of mRNA 3'-end processing
Any process that activates or increases the frequency, rate or extent of mRNA 3'-end processing.
Identifier: GO:0031442
Synonyms: up regulation of mRNA 3'-end processing; up-regulation of mRNA 3'-end processing; upregulation of mRNA 3'-end processing
Parent terms: is a regulation of mRNA 3'-end processing; is a positive regulation of mRNA processing
Regulates: positively regulates mRNA 3'-end processing
